# ciliary transition zone

Organism: Gallus gallus
Source: Gene Ontology annotations
Aspect: cellular component
Evidence codes: IBA biological aspect of ancestor; IEA electronic annotation; ISS sequence or structural similarity

A region of the cilium between the basal body and proximal segment that is characterized by Y-shaped assemblages that connect axonemal microtubules to the ciliary membrane. The ciliary transition zone appears to function as a gate that controls ciliary membrane composition and separates the cytosol from the ciliary plasm.

Genes annotated directly (6):
- CIBAR1 (CBY1 interacting BAR domain containing 1): is active in, IBA
- LOC100858995 (transmembrane protein 17-like): is active in, IBA
- NPHP1 (nephrocystin 1): is active in, IBA
- TMEM17 (transmembrane protein 17): is active in, IBA | located in, IEA; ISS
- TMEM231 (transmembrane protein 231): is active in, IBA | located in, ISS; IEA
- TMEM237 (transmembrane protein 237): is active in, IBA | located in, IEA; ISS

Genes annotated directly: located in, IEA (18):
ARL13B, B9D1, BBS4, CEP131, CFAP36, EHD3, GRIN2B, IFT122, INTU, MACIR, PCM1, RPGRIP1L, SEPTIN2, SPATA7, TCTN1, TCTN2, TRAF3IP1, UNC119B

Genes annotated directly: is active in, IBA | located in, IEA (9):
NPHP4, TMEM80, CC2D2A, CPLANE1, CCSAP, RSG1, TTBK2, CEP290, TMEM67

Further genes annotated to more specific terms (19):
A0A8V0XIN7, A0A8V0XJM7, A0A8V0YC42, FAM161A, IFT140, IFT20, IFT52, IFT57, IQCB1, KCTD10, LCA5, MKS1, MYO7A, RP1, TBCC, TOPORS, USH1G, USH2A, WHRN

Identifier: GO:0035869
Synonyms: cilial transition zone; cilium transition zone
Parent terms: is a cellular anatomical structure; part of cilium
Child terms with annotated genes: photoreceptor connecting cilium (22); MKS complex (9)
